Phenotype: decreased histone methyltransferase activity
Species: Schizosaccharomyces pombe
Database: PomBase single-locus phenotype annotations
Description: A molecular function phenotype in which the observed rate of a histone methyltransferase activity is decreased.
Identifier: FYPO:0004784
Synonyms: reduced histone methyltransferase activity
Parent terms: is a decreased catalytic activity; is a abnormal histone methyltransferase activity

Genes whose perturbation gives this phenotype (1):
- clr4 (histone lysine H3-K9 methyltransferase (Suv39) Clr4): clr4-R406H (amino_acid_mutation, Not assayed or wild type, Enzyme assay data) PMID:25774602
